Gene set: SGK3
Species: Homo sapiens
Database: Harmonizome dataset Kinase Library Serine Threonine Kinome Atlas
Description: serum/glucocorticoid regulated kinase family, member 3. This gene is a member of the Ser/Thr protein kinase family and encodes a phosphoprotein with a PX (phox homology) domain. The protein phosphorylates several target proteins and has a role in neutral amino acid transport and activation of potassium and chloride channels. Alternate transcriptional splice variants, encoding different isoforms, have been characterized. [provided by RefSeq, Jul 2008] (NCBI Entrez Gene Database, 23678)
Set type: kinase
Association: substrate-kinase associations from high-thorughput phosphoproteomics data
Measurement: protein phosphorylation by PSPA

Genes (100):
DR1, PLXNB1, TTN, EP400, NCF1, IER2, TP53RK, SON, TRIM17, BTK, PRICKLE3, SCAF1, H2BC3, PDE3B, RASSF1, TBC1D4, DDX20, UBE2O, LEMD2, KIF27, KIF23, CD74, MKI67, PDE3A, HEATR3,
TOR4A, ALKBH5, SELENON, CDC42BPA, FRMD4B, RPS6, ZMYM4, JADE2, PHF14, CEP170B, CTDSPL2, TCF20, CCDC120, DMXL1, KMT2D, TRPS1, SOX9, SRSF2, P2RY2, RBM34, STAR, ARHGAP9, DEPDC5, S1PR1, SLC8B1,
SBSPON, SUPT16H, DUOX1, HBP1, GRK7, GPR15, HSD17B11, MAP3K11, RGS18, CDR2L, ATOSB, SLC6A15, ANKRD33B, LIMCH1, ILF3, RAPGEF6, RAPGEF2, NSD2, RIF1, CDCA2, CDCA7, CHKB, CHERP, KCNN2, RSBN1,
PKD2, RBM15B, ZFC3H1, NOLC1, GRM7, TWIST1, PFKFB2, SETD2, INTS3, REM2, LARP4B, SLX9, EI24, SETD1A, STK11IP, ARHGAP45, KIF4A, KCNJ16, KCNH2, CDC25B, CDC25A, SLC66A2, PPP1R3G, PPP1R12A, MYO10
